# exploration behavior

Organism: Bos taurus
Source: Gene Ontology annotations
Aspect: biological process
Evidence codes: IEA electronic annotation

The specific behavior of an organism in response to a novel environment or stimulus.

Genes annotated directly: involved in, IEA (6):
- CHRD (chordin)
- HTR1A (5-hydroxytryptamine receptor 1A)
- JPH3 (junctophilin 3)
- LRRK2 (leucine rich repeat kinase 2)
- NOG (noggin)
- SLC1A1 (solute carrier family 1 member 1)

Further genes annotated to more specific terms (8):
CRBN DLG4 NLGN2 DRD4 ATP1A2 APOE TUBA1A BLOC1S6

Identifier: GO:0035640
Synonyms: exploration behaviour; exploratory behavior; exploratory behaviour
Parent terms: is a behavior
Child terms with annotated genes: locomotory exploration behavior (9)
